Organism: Homo sapiens
Source: miEAA, miRTarBase mature

microRNAs (1):
- hsa-miR-335-5p

microRNA set: C19orf18
